Compound: Indirubin-3-monoxime
Species: Homo sapiens
Database: DSigDB
Evidence: kinase inhibitor profiling, RBC panel

Targets (6):
- NTRK3 (neurotrophic receptor tyrosine kinase 3): 2.17% of control activity at 0.5uM
- RET (ret proto-oncogene): 8.05% of control activity at 0.5uM
- NTRK1 (neurotrophic receptor tyrosine kinase 1): 12.44% of control activity at 0.5uM
- NTRK2 (neurotrophic receptor tyrosine kinase 2): 4.08% of control activity at 0.5uM
- FLT3 (fms related receptor tyrosine kinase 3): 2.16% of control activity at 0.5uM
- NUAK1 (NUAK family kinase 1): 8.89% of control activity at 0.5uM
